Panel: Mendeliome (part 6 of 24)
Species: Homo sapiens
Database: PanelApp Australia gene panels (green: diagnostic grade; amber: borderline; red: low evidence)
Description: This panel was developed and is maintained by VCGS, and contains genes currently associated with Mendelian gene disorders. This excludes genes listed in the Incidentalome. It is a consensus panel used by RMH.

Genes on the panel, continued:
- NAF1: green, (monoallelic; Pulmonary fibrosis and/or bone marrow failure syndrome, telomere-related, 7, MIM# 620365) PMID:27510903
- ARL11: red, (monoallelic)
- YY1: green, (monoallelic; Gabriele-de Vries syndrome, OMIM #617557) PMID:28575647
- AKR1C4: red, (biallelic; {46XY sex reversal 8, modifier of}, MIM# 614279) PMID:21802064
- WDR35: green, (biallelic; Cranioectodermal dysplasia 2, MIM#613610; MONDO:0013323)
- EIF3F: green, (biallelic; Mental retardation, autosomal recessive 67, MIM#	618295) PMID:30409806 PMID:33736665
- CERT1: green, (monoallelic; Neurodevelopmental disorder with hypotonia, speech delay, and dysmorphic facies (MIM#616351)) PMID:25533962 PMID:36976648
- CIB1: green, (biallelic; Epidermodysplasia verruciformis 3	618267; HPV infections and cancer of the skin) PMID:30068544
- LCT: green, (biallelic; Lactase deficiency, congenital, MIM# 223000)
- ALG3: green, (biallelic; Congenital disorder of glycosylation, type Id, MIM# 601110) PMID:31067009
- HLA-DRB1: red, (unknown)
- FXR1: green, (biallelic; Congenital multi-minicore myopathy; myopathy, congenital proximal, with minicore lesions MONDO:0032937) PMID:30770808
- ABCB7: green, (x-linked; Anaemia, sideroblastic, with ataxia, MIM# 301310) PMID:10196363 PMID:10196363
- TECRL: green, (biallelic; Ventricular tachycardia, catecholaminergic polymorphic, 3, MIM#	614021) PMID:17666061 PMID:27861123
- H3-3B: green, (monoallelic; Bryant-Li-Bhoj neurodevelopmental syndrome 2 MIM#619721) PMID:33268356
- RPL35A: green, (monoallelic; Diamond-Blackfan anemia 5, MIM# 612528; MONDO:0012925) PMID:18535205 PMID:32241839
- STAB1: green, (biallelic; Hyperferritinemia, MIM# 620729) PMID:37490907 PMID:28052375
- COX5A: amber, (biallelic; Mitochondrial complex IV deficiency, nuclear type 20, MIM#619064; pulmonary arterial hypertension) PMID:35246835 PMID:28247525
- RAC3: green, (monoallelic; Neurodevelopmental disorder with structural brain anomalies and dysmorphic facies, MIM#618577) PMID:29276006
- IL7R: green, (biallelic; severe combined immunodeficiency 104 MIM#608971) PMID:9843216 PMID:19890784
- WBP11: green, (monoallelic; Vertebral, cardiac, tracheoesophageal, renal, and limb defects, MIM# 619227; malformation syndrome affecting the cardiac, skeletal, gastrointestinal and renal s) PMID:33276377
- COXFA4: green, (biallelic; Mitochondrial complex IV deficiency, nuclear type 21, MIM#619065; Leigh syndrome) PMID:30361421 PMID:28988874
- GRIN2D (glutamate ionotropic receptor NMDA type subunit 2D): green, (monoallelic; Developmental and epileptic encephalopathy 46 MIM#617162) PMID:27616483 PMID:30280376
- UBTF: green, (monoallelic; Neurodegeneration, childhood-onset, with brain atrophy, MIM# 617672; MONDO:0044701) PMID:28777933 PMID:29300972
- METTL23: green, (biallelic; Intellectual developmental disorder, autosomal recessive 44, MIM# 615942) PMID:24501276 PMID:24626631
- AXIN1: green, (biallelic; Craniometadiaphyseal osteosclerosis with hip dysplasia, MIM# 620558) PMID:9335612 PMID:37582359
- B3GALNT1: red, (unknown; Blood group, globoside system MIM#615021)
- PEX10: green, (biallelic; Peroxisome biogenesis disorder 6A (Zellweger) (MIM#614870); Peroxisome biogenesis disorder 6B (MIM#614871)) PMID:30640048
- SUCLG2: red, (monoallelic; Mitochondrial disease, MONDO:0044970) PMID:33484326
- B9D1: green, (biallelic; Ciliopathy, MONDO:0005308, B9D1-related) PMID:24886560 PMID:21493627
- ITPKC: red, (unknown) PMID:32283413 PMID:29098351
- GUCY1A1: green, (biallelic; Moyamoya 6 with achalasia, MIM# 615750) PMID:24581742 PMID:26777256
- FAAP24 (FA core complex associated protein 24): red, (biallelic; Immunodeficiency-associated lymphoproliferative disease, MONDO:0020083, FAAP24-related) PMID:27473539
- CALR3 (calreticulin 3): red, (monoallelic; Hypertrophic cardiomyopathy, MONDO:0005045) PMID:29988065
- CYBRD1: red, (monoallelic; Iron metabolism disease, MONDO:0002279, CYBRD1-related) PMID:15338274
- DOCK4: green, (monoallelic; Neurodevelopmental disorder, MONDO:0700092, DOCK4-related)
- SPINK1: green, (both monoallelic and biallelic; Tropical calcific pancreatitis, MIM# 608189; Pancreatitis, hereditary, MIM# 167800) PMID:10835640 PMID:11355022
- SLC34A1: green, (both monoallelic and biallelic; Hypercalcaemia, infantile, 2 MIM#616963; Nephrolithiasis/osteoporosis, hypophosphatemic, 1 612286) PMID:26047794 PMID:33516786
- ARFGEF1: green, (monoallelic; Developmental delay, impaired speech, and behavioral abnormalities, MIM# 619964) PMID:34113008
- ADAMTS2: green, (biallelic; Ehlers-Danlos syndrome, dermatosparaxis type (MIM# 225410)) PMID:30071989 PMID:26765342
- KATNAL2: amber, (both monoallelic and biallelic; Male infertility MONDO:0005372, KATNAL2-related; Complex neurodevelopmental disorder MONDO:0100038, KATNAL2-related) PMID:34096614 PMID:22495311
- MAPK1: green, (monoallelic; Noonan syndrome 13, MIM#619087; Global developmental delay) PMID:32721402
- IL31RA: red, (monoallelic; Amyloidosis, primary localized cutaneous, 2, MIM# 613955)
- IDH3G: green, (x-linked; Retinitis pigmentosa 99, MIM# 301148) PMID:40119724
- SPINK2: red, (biallelic; spermatogenic failure MONDO:0004983) PMID:28554943
- SLC38A3: green, (biallelic; Developmental and epileptic encephalopathy 102, MIM# 619881) PMID:34605855
- AMER1: green, (x-linked; Osteopathia striata with cranial sclerosis, MIM# 300373) PMID:20209645 PMID:19079258
- CTH: amber, (biallelic; Cystathioninuria MIM#219500) PMID:12574942 PMID:20584029
- NOP10: amber, (both monoallelic and biallelic; Dyskeratosis congenita, autosomal recessive 1, MIM#224230; Pulmonary fibrosis and/or bone marrow failure syndrome, telomere-related, 9, MIM# 620400) PMID:17507419 PMID:32554502
- COL2A1: green, (both monoallelic and biallelic; Type 2 collagenopathy MONDO:0022800) PMID:15895462 PMID:17721977
- RORA: green, (monoallelic; Intellectual developmental disorder with or without epilepsy or cerebellar ataxia, MIM# 618060) PMID:29656859
- WNT5A: green, (monoallelic; Robinow syndrome, autosomal dominant 1, MIM#180700) PMID:19918918 PMID:24716670
- CLPP: green, (biallelic; Perrault syndrome 3, MIM# 614129) PMID:23541340 PMID:27087618
- PER2: red, (monoallelic; Advanced sleep phase syndrome, familial, 1 - MIM#604348) PMID:33474825 PMID:31527662
- AFF3: green, (monoallelic; KINSSHIP syndrome, MIM# 619297) PMID:31388108 PMID:33961779
- PCDH12: green, (biallelic; Diencephalic-mesencephalic junction dysplasia syndrome 1, MIM# 251280) PMID:27164683 PMID:30178464
- NLRP5: green, (both monoallelic and biallelic; Early embryonic arrest; Multi locus imprinting disturbance in offspring) PMID:32222962 PMID:31829238
- MN1: green, (monoallelic; CEBALID syndrome, MIM#618774; Intellectual disability) PMID:31834374 PMID:31839203
- FSCN2: red, (monoallelic; Retinitis pigmentosa 30 MIM#607921; Macular degeneration) PMID:11527955 PMID:16043865
- RNU7-1: green, (biallelic; Aicardi-Goutieres syndrome 9, MIM# 619487)
- KCTD17: green, (monoallelic; Dystonia 26, myoclonic MIM#616398) PMID:25983243 PMID:30642807
- ZFP36L1: red, (biallelic; Oocyte maturation defect 13, MIM# 620154) PMID:34611029 PMID:22367205
- MPST: red, (unknown)
- ACACA: amber, (biallelic; Acetyl-CoA carboxylase deficiency MIM#613933) PMID:34552920 PMID:10677481
- CTU2: green, (biallelic; Microcephaly, facial dysmorphism, renal agenesis, and ambiguous genitalia syndrome, MIM#618142) PMID:27480277 PMID:26633546
- GJA5: amber, (monoallelic; Atrial fibrillation, familial, 11, OMIM# 614049) PMID:16790700 PMID:20818502
- FBRSL1: green, (monoallelic; syndromic disease MONDO:0002254, FBRSL1-related; Malformation and intellectual disability syndrome)
- NSUN3: green, (biallelic; Combined oxidative phosphorylation deficiency 48, MIM# 619012) PMID:27356879 PMID:32488845
- LSM11: red, (biallelic; Aicardi-Goutieres syndrome 8, MIM# 619486)
- MOCS1: green, (biallelic; Molybdenum cofactor deficiency A, MIM# 252150) PMID:21031595 PMID:9921896
- AIP (AHR interacting HSP90 co-chaperone): green, (monoallelic; Pituitary adenoma predisposition MIM#102200) PMID:16728643 PMID:17360484
- FGF13: green, (x-linked; Developmental and epileptic encephalopathy 90, MIM# 301058; Intellectual developmental disorder, X-linked 110, MIM# 301095) PMID:33245860 PMID:34184986
- SRRM1: green, (monoallelic; Neurodevelopmental disorder, MONDO:0700092, SRRM1-related) PMID:41145827
- POU3F4: green, (x-linked; Deafness, X-linked 2, MIM#304400) PMID:31786483 PMID:30176854
- PRDM12: green, (biallelic; Neuropathy, hereditary sensory and autonomic, type VIII, MIM# 616488; MONDO:0014662) PMID:26005867 PMID:33789102
- JPT1: red, (unknown)
- ALG9: green, (both monoallelic and biallelic; Congenital disorder of glycosylation, type Il, MIM#608776; Gillessen-Kaesbach-Nishimura syndrome, MIM# 263210) PMID:28932688 PMID:25966638
- UNC13D: green, (biallelic; Haemophagocytic lymphohistiocytosis, familial, 3 MIM#608898) PMID:14622600 PMID:16825436
- SNAP29: green, (biallelic; Cerebral dysgenesis, neuropathy, ichthyosis, and palmoplantar keratoderma syndrome, MIM#609528) PMID:29051910 PMID:21073448
- IL1R1: red, (monoallelic; Chronic recurrent multifocal osteomyelitis 3, MIM# 259680) PMID:37315560
- GUCA1B (guanylate cyclase activator 1B): amber, (monoallelic; Retinitis pigmentosa 48, MIM# 613827) PMID:15452722 PMID:26161267
- CYLC1: green, (x-linked; Spermatogenic failure, X-linked, 8, MIM#	301119)
- MYH7B: red, (unknown)
- ITPR1: green, (both monoallelic and biallelic; Gillespie syndrome, MIM# 206700; Spinocerebellar ataxia 15 MIM#606658) PMID:27108797 PMID:31340402
- APOLD1: amber, (monoallelic; Bleeding disorder, vascular-type (MIM#620715)) PMID:35638551
- DIABLO (diablo IAP-binding mitochondrial protein): red, (monoallelic; Deafness, autosomal dominant 64, MIM# 614152) PMID:21722859 PMID:10929711
- CREB3L1: green, (biallelic; Osteogenesis imperfecta, type XVI, MIM#616229) PMID:24079343 PMID:28817112
- TJP2: green, (biallelic; Cholestasis, progressive familial intrahepatic 4, MIM# 615878; Hypercholanemia, familial 1, MIM# 607748) PMID:24614073 PMID:25921221
- SASH1: green, (monoallelic; Dyschromatosis universalis hereditaria 1, MIM #127500; familial generalized lentiginosis MONDO:007891) PMID:23333244 PMID:27885802
- TNNT3: green, (both monoallelic and biallelic; Arthrogryposis, distal, type 2B2, MIM# 618435; Nemaline myopathy MONDO:0018958) PMID:12865991 PMID:19142688
- FYCO1: green, (biallelic; Cataract 18, MIM#610019) PMID:32355443
- CREB1: red, (monoallelic; Agenesis of corpus callosum, MONDO:0009022) PMID:22267179
- ZNF334: red, (monoallelic; Familial cold autoinflammatory syndrome, MONDO:0018768, ZNF334-related)
- FRMD4A: amber, (biallelic; Intellectual disability; microcephaly) PMID:25388005 PMID:30214071
- ATP2C1: green, (monoallelic; Hailey-Hailey disease (MIM#169600)) PMID:28551824
- HAVCR2: green, (biallelic; T-cell lymphoma, subcutaneous panniculitis-like, MIM#	618398) PMID:30374066 PMID:30792187
- BAZ2B: amber, (monoallelic; Neurodevelopmental disorder, MONDO:0700092, BAZ2B-related) PMID:31999386 PMID:28135719
- SCN4A: green, (both monoallelic and biallelic; Congenital myopathy 22A, classic, MIM# 620351; Congenital myopathy 22B, severe fetal, MIM# 620369) PMID:34671263
- MED12: green, (x-linked; Ohdo syndrome, X-linked MIM#300895; Lujan-Fryns syndrome MIM#309520) PMID:33244166 PMID:32174975
- CDKN2A: green, (monoallelic; {Melanoma and neural system tumor syndrome} MIM#155755; {Melanoma, cutaneous malignant, 2} MIM#155601)
- AQP1 (aquaporin 1 (Colton blood group)): green, (monoallelic; Pulmonary arterial hypertension MONDO:0015924, AQP1-related) PMID:29650961
- PRPF8: green, (monoallelic; Retinitis pigmentosa 13, MIM#600059; Neurodevelopmental disorder MONDO:0700092, PRPF8-related) PMID:11468273 PMID:22039234
- SLITRK1: red, (monoallelic; Tourette syndrome, MIM# 137580) PMID:17304708 PMID:35140465
- PGAP2: green, (biallelic; Hyperphosphatasia with mental retardation syndrome 3, MIM# 614207, MONDO:0013628) PMID:23561846 PMID:23561847
- CLCF1: green, (biallelic; Cold-induced sweating syndrome 2 MIM#610313) PMID:16782820 PMID:20400119
- GNMT: green, (biallelic; Glycine N-methyltransferase deficiency MIM#606664; Disorders of the metabolism of sulphur amino acids) PMID:11810299 PMID:14739680
- POLD1: green, (both monoallelic and biallelic; Mandibular hypoplasia, deafness, progeroid features, and lipodystrophy syndrome, MIM# 615381; MONDO:0014157) PMID:31629014 PMID:31449058
- RPL10: green, (x-linked; Mental retardation, X-linked, syndromic, 35, MIM# 300998) PMID:25316788 PMID:25846674
- SOX2: green, (monoallelic; Microphthalmia, syndromic 3, MIM# 206900; Optic nerve hypoplasia and abnormalities of the central nervous system, MIM# 206900) PMID:30450772 PMID:28121235
- PLD1: green, (biallelic; Cardiac valvular defect, developmental, MIM# 212093; neonatal cardiomyopathy) PMID:27799408 PMID:33645542
- FAR1: green, (both monoallelic and biallelic; Peroxisomal fatty acyl-CoA reductase 1 disorder, MIM#616154; Cataracts, spastic paraparesis, and speech delay, MIM#619338) PMID:25439727 PMID:33239752
- EPB42 (erythrocyte membrane protein band 4.2): green, (biallelic; Spherocytosis, type 5, MIM# 612690) PMID:1558976 PMID:7803799
- TCIRG1: green, (both monoallelic and biallelic; Osteopetrosis, autosomal recessive 1, MIM# 259700; severe congenital neutropenia, MONDO:0018542, TCIRG1-related) PMID:34624559 PMID:34210262
- NOS1AP: green, (biallelic; Nephrotic syndrome, type 22, MIM# 619155)
- TRAF7: green, (monoallelic; Cardiac, facial, and digital anomalies with developmental delay, MIM# 618164) PMID:32376980
- CDKL5: green, (x-linked; Epileptic encephalopathy, early infantile, 2, MIM 300672) PMID:27080038 PMID:30842224
- DAZ2: red, (unknown)
- LMBR1: green, (both monoallelic and biallelic; Laurin-Sandrow syndrome, MIM# 135750; Polydactyly, preaxial type II 174500)
- ARL2BP: green, (biallelic; Retinitis pigmentosa with or without situs inversus MIM#615434) PMID:27790702
- COL18A1: green, (biallelic; Knobloch syndrome, type 1, MIM# 267750) PMID:27259167 PMID:25456301
- PEX11B: green, (biallelic; Peroxisome biogenesis disorder 14B - MIM#614920) PMID:20301621 PMID:22581968
- GFER (growth factor, augmenter of liver regeneration): green, (biallelic; Myopathy, mitochondrial progressive, with congenital cataract, hearing loss, and developmental delay (MIM #613076)) PMID:28155230
- LRAT: green, (biallelic; Leber congenital amaurosis 14 MIM#613341; Retinal dystrophy, early-onset severe MIM#613341) PMID:11381255 PMID:18055821
- FAT1: green, (biallelic; syndromic disease MONDO:0002254, FAT1-related; facial dysmorphism) PMID:30862798
- SH3TC2: green, (both monoallelic and biallelic; Charcot-Marie-Tooth disease, type 4C MIM#601596, Mononeuropathy of the median nerve, mild MIM#613353) PMID:19744956 PMID:20220177
- ASTL: green, (biallelic; Oocyte maturation defect 11, MIM#	619643) PMID:34704130 PMID:37640117
- LBX1 (ladybird homeobox 1): amber, (biallelic; Central hypoventilation syndrome, congenital, 3, MIM#619483) PMID:30487221
- PLEKHG2: amber, (biallelic; Leukodystrophy and acquired microcephaly with or without dystonia, MIM#	616763) PMID:26573021 PMID:40594583
- VEGFA: red, (unknown; {Microvascular complications of diabetes 1} 603933)
- HBG1: green, (monoallelic; Fetal haemoglobin quantitative trait locus 1, 141749) PMID:26500940
- ADNP: green, (monoallelic; Helsmoortel-van der Aa syndrome MIM#615873; MONDO:0014379) PMID:24531329 PMID:25057125
- OSR1: red, (monoallelic; Congenital heart disease, MONDO:0005453)
- PFN1 (profilin 1): green, (monoallelic; Amyotrophic lateral sclerosis 18 (MIM# 614808); Paget s disease of bone) PMID:23141414 PMID:22801503
- RMP64: green, (biallelic; Anauxetic dysplasia 3, MIM618853) PMID:26633546 PMID:29620724
- ACAD8: green, (biallelic; Isobutyryl-CoA dehydrogenase deficiency MIM#611283) PMID:12359132
- CFAP69: green, (biallelic; Asthenoteratospermia (Impaired sperm motility; severe flagellar abnormalities (short, coiled, absent or irregular calibre))) PMID:29606301 PMID:30415212
- NXF3: red, (x-linked; Spermatogenic failure, MONDO:0004983, NXF3-related) PMID:40624043
- AKT3 (AKT serine/threonine kinase 3): green, (monoallelic; Megalencephaly-polymicrogyria-polydactyly-hydrocephalus syndrome 2 MIM#615937)
- CLMP: green, (biallelic; Congenital short bowel syndrome , MIM#615237) PMID:22155368
- PAH: green, (biallelic; Phenylketonuria MIM#261600; Disorders of phenylalanine or tyrosine metabolism) PMID:27604308 PMID:3008810
- IVNS1ABP: green, (monoallelic; Immunodeficiency 70, MIM#618969) PMID:32499645
- EMD: green, (x-linked; Emery-Dreifuss muscular dystrophy 1, X-linked MIM#310300) PMID:21697856 PMID:31802929
- IL27RA: amber, (biallelic; Immunodeficiency 134 (Epstein-Barr virus-specific), MIM# 621405) PMID:38509369
- SLC66A1: green, (biallelic; Retinitis pigmentosa, MONDO:0019200, PQLC2-related)
- MIR184: green, (monoallelic; EDICT syndrome, MIM# 614303) PMID:21996275 PMID:22131394
- STS: green, (x-linked; Ichthyosis, X-linked 308100; Sterol metabolism disorder)
- ASCL5: amber, (monoallelic; Tooth disorder, MONDO:0006999, ASCL5-related) PMID:41673016
- AMOT: red, (x-linked; Congenital hydrocephalus MONDO:0016349, AMOT-related) PMID:40892511
- KIF14: green, (biallelic; Microcephaly 20, primary, autosomal recessive, MIM# 617914; Meckel syndrome 12, MIM# 616258) PMID:28892560 PMID:29343805
- ACSF3: amber, (biallelic; Combined malonic and methylmalonic aciduria MIM#614265) PMID:21841779 PMID:30740739
- TOR1AIP1: green, (biallelic; Muscular dystrophy, autosomal recessive, with rigid spine and distal joint contractures MIM#617072; Congenital myasthenic syndrome) PMID:24856141 PMID:31299614
- ZNF526: green, (biallelic; Dentici-Novelli neurodevelopmental syndrome, MIM# 619877) PMID:21937992 PMID:25558065
- INSL3: green, (both monoallelic and biallelic; Cryptorchidism, MIM# 219050; Infertility disorder MONDO:0005047, INSL3-related) PMID:12601553 PMID:12970298
- POLR3D: red, (biallelic; Leukodystrophy, MONDO:0019046, POLR3D-related) PMID:37915380
- C1QBP: green, (biallelic; Combined oxidative phosphorylation deficiency 33, MIM# 617713) PMID:28942965
- PTPN11: green, (monoallelic; LEOPARD syndrome 1 (MIM#151100); Noonan syndrome 1 (MIM#163950)) PMID:24935154 PMID:11704759
- SLC25A36: green, (biallelic; Hyperinsulinemic hypoglycemia, familial, 8 - MIM#620211) PMID:34971397 PMID:34576089
- TRPC6: green, (monoallelic; Glomerulosclerosis, focal segmental, 2, MIM# 603965) PMID:15879175 PMID:15924139
- SLC4A3: green, (monoallelic; Short QT syndrome 7, MIM#620231) PMID:29167417 PMID:34557911
- RNF13: green, (monoallelic; Epileptic encephalopathy, early infantile, 73, MIM#	618379) PMID:30595371
- CAPS: amber, (biallelic; Recurrent pregnancy loss, susceptibility to, MONDO:0000144, CAPS-related) PMID:30339840
- GREM2: amber, (monoallelic; Tooth agenesis, selective, 9 MONDO:0014999) PMID:26416033 PMID:28992378
- GDNF: red, (monoallelic; {Hirschsprung disease, susceptibility to, 3} MIM#613711)
- KASH5: green, (biallelic; Non-obstructive azoospermia; Premature ovarian insufficiency) PMID:35674372 PMID:35708642
- SIAE (sialic acid acetylesterase): red, (unknown)
- RPL21: red, (monoallelic; Hypotrichosis 12 MIM#615885) PMID:21412954
- MAP2K1: green, (monoallelic; Cardiofaciocutaneous syndrome 3, MIM# 615279) PMID:16439621 PMID:17551924
- DZIP1L: green, (biallelic; Polycystic kidney disease 5, MIM#617610) PMID:28530676
- QSER1: amber, (monoallelic; Neurodevelopmental disorder, MONDO:0700092, QSER1-related)
- SLC31A1: green, (biallelic; Neurodegeneration and seizures due to copper transport defect, MIM# 620306) PMID:36562171
- EXOC7: green, (biallelic; Neurodevelopmental disorder with seizures and brain atrophy MIM#619072; brain atrophy) PMID:32103185
- DHRSX: green, (biallelic; Congenital disorder of glycosylation, type 1DD, MIM# 301133) PMID:38821050
- CTBP1: green, (monoallelic; Hypotonia, ataxia, developmental delay, and tooth enamel defect syndrome, MIM#617915) PMID:27094857 PMID:28955726
- ATCAY: green, (biallelic; Ataxia, cerebellar, Cayman type, MIM# 601238; MONDO:0011025) PMID:14556008 PMID:29449188
- SPTBN5: red, (monoallelic; Neurodevelopmental disorder, MONDO:0700092, SPTBN5-related; Sacral agenesis) PMID:35782384 PMID:32732226
- TOGARAM1: green, (biallelic; Joubert syndrome 37, MIM# 619185) PMID:32747439 PMID:32453716
- MDM4: green, (monoallelic; bone marrow failure syndrome 6, MONDO:0030015) PMID:32300648 PMID:33104793
- TRPM7: green, (monoallelic; {Amyotrophic lateral sclerosis-parkinsonism/dementia complex, susceptibility to}, MIM# 105500; Cardiac arrhythmia, stillbirth) PMID:32503408 PMID:31423533
- MSL2: green, (monoallelic; Karayol-Borroto-Haghshenas neurodevelopmental syndrome, MIM# 620985) PMID:31332282 PMID:33057194
- MOCS2 (molybdenum cofactor synthesis 2): green, (biallelic; Molybdenum cofactor deficiency B MIM#252160; Disorders of molybdenum cofactor metabolism) PMID:27604308 PMID:10053004
- KIF1A (kinesin family member 1A): green, (both monoallelic and biallelic; Neuropathy, hereditary sensory, type IIC, MIM# 614213; NESCAV syndrome, MIM# 614255) PMID:21820098 PMID:28708278
- KCND1: green, (x-linked; neurodevelopmental disorder MONDO:0700092, KCND1-related) PMID:38772379
- REXO2: amber, (monoallelic; Type 1 interferonopathy of childhood, MONDO:0957408, REXO2-related) PMID:39107301
- DHX9: green, (monoallelic; Intellectual developmental disorder, autosomal dominant 75, MIM# 620988; Charcot-Marie-Tooth disease, MONDO:0015626, DHX9-related) PMID:37467750
- DLG2: green, (monoallelic; Intellectual disability (MONDO#0001071), DLG2-related; delayed puberty, self-limited, MONDO:0859205) PMID:37860969 PMID:32341572
- KRT74: amber, (both monoallelic and biallelic; Ectodermal dysplasia 7, hair/nail type MIM#614929; Hypotrichosis 3 , MIM# 613981) PMID:24714551 PMID:21188418
- COMMD4: red, (biallelic; Ritscher-Schinzel syndrome, MONDO:0019078, COMMD4-related) PMID:40601774
- GATA5: amber, (both monoallelic and biallelic; Congenital heart defects, multiple types, 5 - #617912) PMID:28180938 PMID:27066509
- GATA2 (GATA binding protein 2): green, (monoallelic; GATA2 deficiency with susceptibility to MDS/AML MONDO:0042982) PMID:21670465 PMID:21242295
- IMPA1: amber, (biallelic; intellectual disability, autosomal recessive 59 MONDO:0015020) PMID:26416544 PMID:24554717
- NEFH: green, (monoallelic; Charcot-Marie-Tooth disease, axonal, type 2CC, MIM#616924) PMID:30992180 PMID:27040688
- USP14: green, (biallelic; Syndromic disease MONDO:0002254, USP14-related) PMID:38469793 PMID:35066879
- PRMT7 (protein arginine methyltransferase 7): green, (biallelic; Short stature, brachydactyly, intellectual developmental disability, and seizures, MIM# 617157) PMID:26437029 PMID:27718516
- UNC45A: green, (biallelic; Osteootohepatoenteric syndrome, MIM# 619377; Cholestasis) PMID:29429573 PMID:35575086
- IKZF2: green, (both monoallelic and biallelic; Immunodysregulation with variable immunodeficiency and autoimmunity, MIM#	621233; Immunodysregulation, craniofacial anomalies, hearing impairment, athelia, and ) PMID:34920454 PMID:34826259
- SOX18: green, (both monoallelic and biallelic; Hypotrichosis-lymphedema-telangiectasia syndrome, MIM# 607823; Hypotrichosis-lymphedema-telangiectasia-renal defect syndrome, MIM# 137940) PMID:12740761 PMID:24697860
- CDKL1: red, (monoallelic; Neurodevelopmental disorder, MONDO:0700092, CDKL1-related)
- SOX6: green, (monoallelic; ADHD; Craniosynostosis) PMID:32442410
- SHROOM4: green, (x-linked; Congenital anomaly of the kidney and urinary tracy (CAKUT), SHROOM4-related, MONDO:0019719; epilepsy, idiopathic generalised, SHROOM4-related, MONDO:0005579) PMID:16249884 PMID:26740508
- SERPINE1: green, (both monoallelic and biallelic (but biallelic mutations cause a more severe disease form); Plasminogen activator inhibitor-1 deficiency, MIM# 613329) PMID:9207454 PMID:15650551
- DNM1L: green, (both monoallelic and biallelic; Encephalopathy, lethal, due to defective mitochondrial peroxisomal fission 1, MONDO:0013726; Optic atrophy 5 - MIM#610708 (AD))
- CAMK4: green, (monoallelic; Intellectual disability; Autism) PMID:30262571 PMID:33098801
- ESRP2: green, (monoallelic; Orofacial cleft MONDO:0000358, ESRP2-related) PMID:29805042 PMID:39179789
- TAMM41 (TAM41 mitochondrial translocator assembly and maintenance homolog): green, (biallelic; Combined oxidative phosphorylation deficiency-56 (COXPD56), MIM#620139; hypotonia) PMID:35321494 PMID:29253589
- CPAP: green, (biallelic; Microcephaly 6, primary, autosomal recessive, MIM# 608393, MONDO:0012029; Seckel syndrome 4, MIM# 613676, MONDO:0013358) PMID:20522431 PMID:23166506
- MT-ND1: green, (mitochondrial; Mitochondrial respiratory chain complex deficiency, MONDO:0000066, MT-ND1-related) PMID:39147111 PMID:36717040
- DPYSL2 (dihydropyrimidinase like 2): amber, (monoallelic; intellectual disability, MONDO:0001071, DPYSL2-related) PMID:27249678 PMID:35861646
- PCSK5: red, (monoallelic; Syndromic congenital heart disease, MONDO:0100614)
- DAZ1: red, (unknown)
- BMP15: green, (other; Ovarian dysgenesis 2, MIM# 300510; Premature ovarian failure 4, MIM# 300510) PMID:15136966 PMID:16508750
- SGCD: green, (biallelic; Muscular dystrophy, limb-girdle, autosomal recessive 6, MIM# 601287; autosomal recessive limb-girdle muscular dystrophy MONDO:0015152) PMID:8841194 PMID:19259135
- CHST11: amber, (biallelic; Osteochondrodysplasia, brachydactyly, and overlapping malformed digits, MIM# 618167) PMID:26436107 PMID:29514872
- DRC2: green, (biallelic; Ciliary dyskinesia, primary, 27, MIM# 615504) PMID:23991085 PMID:24094744
- MINPP1: green, (biallelic; Pontocerebellar hypoplasia, type 16, MIM# 619527) PMID:33257696
- RYR3: green, (both monoallelic and biallelic; congenital heart disease MONDO:0005453; Congenital myopathy 20, MIM# 620310) PMID:29498452 PMID:32451403
- FOSL2: green, (monoallelic; Aplasia cutis-enamel dysplasia syndrome, MIM# 620789) PMID:36197437
- RSPH1: green, (biallelic; Ciliary dyskinesia, primary, 24 MIM#615481) PMID:23993197
- HMGCS2: green, (biallelic; HMG-CoA synthase-2 deficiency, MIM# 605911) PMID:33045405
- SRP54 (signal recognition particle 54): green, (monoallelic; Neutropaenia, severe congenital, 8, autosomal dominant, MIM# 618752) PMID:29914977 PMID:28972538
- CISD2: green, (biallelic; Wolfram syndrome 2 MIM#604928) PMID:29237418 PMID:28335035
- OAS1: green, (both monoallelic and biallelic; Immunodeficiency 100 with pulmonary alveolar proteinosis and hypogammaglobulinaemia, MIM#618042) PMID:34145065 PMID:29455859
- SLC52A3: green, (biallelic; Brown-Vialetto-Van Laere syndrome 1, MIM# 211530)
- TRIP11: green, (biallelic; Osteochondrodysplasia, 184260; Achondrogenesis, type IA, 200600) PMID:31903676 PMID:30728324
- ZNF142: green, (biallelic; Neurodevelopmental disorder with impaired speech and hyperkinetic movements, MIM#618425) PMID:31036918
- IRX5: green, (both monoallelic and biallelic; Hamamy syndrome, MIM# 611174; cone dystrophy, MONDO:0000455) PMID:27453922 PMID:33891002
- GPRASP2 (G protein-coupled receptor associated sorting protein 2): red, (x-linked; X-linked external auditory canal atresia-dilated internal auditory canal-facial dysmorphism syndrome MONDO:0044702) PMID:28096187 PMID:41688572
- EPO: green, (both monoallelic and biallelic; Erythrocytosis, familial, 5, MIM# 617907; Diamond-Blackfan anaemia-like, MIM# 617911) PMID:27651169 PMID:29514032
- CFAP418: green, (biallelic; Bardet-Biedl syndrome 21, MIM#617406; Retinitis pigmentosa 64, MIM#614500) PMID:27008867 PMID:26854863
- BNC1: green, (monoallelic; Premature ovarian failure 16 MIM#618723) PMID:34794894 PMID:30010909
- SLC19A3: green, (biallelic; Thiamine metabolism dysfunction syndrome 2 (biotin- or thiamine-responsive encephalopathy type 2), MIM# 607483) PMID:15871139 PMID:20065143
- AEBP1: green, (biallelic; Ehlers-Danlos syndrome, classic-like, 2, MIM# 618000) PMID:29606302 PMID:30668708
- LAMA3: green, (biallelic; Epidermolysis bullosa, junctional 2A, intermediate	MIM#619783; Epidermolysis bullosa, junctional 2B, severe	MIM#619784) PMID:7633458 PMID:8530087
- TYR: green, (biallelic; Albinism, oculocutaneous, type IA, MIM# 203100; MONDO:0008745)
- NLGN3: green, (x-linked; X-linked complex neurodevelopmental disorder MONDO:0100148; {Autism susceptibility, X-linked 1} - MIM#300425) PMID:28584888 PMID:12669065
- LEPR: green, (biallelic; Obesity, morbid, due to leptin receptor deficiency (MIM#614963)) PMID:17229951 PMID:29545012
- ASH1L: green, (monoallelic; Mental retardation, autosomal dominant 52, MIM#617796) PMID:23033978 PMID:25961944
- KHDRBS1: green, (monoallelic; Premature ovarian failure MONDO:0005387, KHDRBS1-related) PMID:34794894 PMID:29808484
- EN1: green, (biallelic; ENDOVE syndrome, limb-only type, MIM# 619217; ENDOVE syndrome, limb-brain type, MIM# 619218) PMID:33568816
- PDYN: green, (monoallelic; Spinocerebellar ataxia 23 - MIM#610245) PMID:20301317 PMID:23471613
- KDM6B: green, (monoallelic; Neurodevelopmental disorder with coarse facies and mild distal skeletal abnormalities, MIM#618505) PMID:31124279
- EGF: red, (biallelic; Hypomagnesemia 4, renal, MIM#611718) PMID:17671655
- PNLDC1: green, (biallelic; Spermatogenic failure 57, MIM#	619528) PMID:34347949
- KIRREL3: red, (monoallelic; Intellectual disability MONDO:0001071, KIRREL3-related) PMID:19012874
- SLC6A2: red, (monoallelic; Orthostatic intolerance, MIM# 604715) PMID:10684912
- CHD8: green, (monoallelic; {Autism, susceptibility to, 18} 615032; Neurodevelopmental disorder, MONDO:0700092, CHD8-associated) PMID:31980904
- ZBTB16: amber, (biallelic; Skeletal defects, genital hypoplasia, and mental retardation, OMIM #612447) PMID:18611983
- SERPINI1: green, (monoallelic; Encephalopathy, familial, with neuroserpin inclusion bodies MIM#604218) PMID:28631894 PMID:25401298
- ATG12: green, (biallelic; ATG12-related neurodevelopmental disorder, MONDO:0700092) PMID:41895291
- MYCN: green, (monoallelic; Neurodevelopmental disorder (MONDO:0700092), MYCN-related; Feingold syndrome 1 MIM#164280) PMID:21224895 PMID:8470948
- MNS1: green, (biallelic; Heterotaxy; male infertility) PMID:31534215 PMID:30148830
- KLC4: red, (biallelic; Neurodegeneration, early-childhood-onset, with retinitis pigmentosa, sensorineural hearing loss, and demyelinating peripheral neuropathy, MIM# 621129) PMID:26423925
- REC8: amber, (biallelic; Infertility disorder, MONDO:0005047, REC8-related) PMID:34794894 PMID:15515002
- CNKSR2: green, (x-linked; Intellectual developmental disorder, X-linked, syndromic, Houge type, MIM# 301008) PMID:34266427
- COL4A2: green, (both monoallelic and biallelic; Cerebral Palsy MONDO#0006497, COL4A2-related; Brain small vessel disease 2A, autosomal dominant MIM# 614483) PMID:33528536 PMID:33912663
- VPS41: green, (biallelic; Spinocerebellar ataxia-29 (SCAR29), MIM#619389; Progressive neurodevelopmental disorder with ataxia, hypotonia, dystonia, intellectual disability and speech del) PMID:32808683 PMID:33764426
